BBX (BBX high mobility group box domain containing)
Homo sapiens, ChEA3 tissue library, ovary

Content: genes co-expressed with the factor in samples of this tissue

Co-expressed genes (300):
BRWD1, SBF2, BLTP3B, SKIC3, TRIP12, CWH43, EEA1, DENND4A, PRAMEF2, CEP295, LTN1, ZNF501, ECPAS, RAB3GAP2, ZNF711, PIK3R4, FRYL, PHTF1, RLIM, RIF1, ZC3H14, ZNF148, UFL1, SPATA7, SECISBP2L,
GABPA, CT45A11P, ZMYM4, ARMC8, ZNF311, CRYBG3, BTBD8, ZNF451, AQR, VRK2, SCAF11, PHKB, ZNF140, GOLGB1, ATF6, TBC1D23, FBXL4, KLHL27, HCFC2, ZNF292, JMJD1C, PUM2, PIK3CA, CUZD1, CEP97,
SETX, SERPINE3, ZNF676, DYNAP, GOLGA4, ZFR, COPB1, TRAPPC8, CRNKL1, ZNF544, RIOX2, AC005255.6, PJA2, KYAT3, RLF, MED23, SF3B1, KLHL2, TRIM5, PKN2, ITSN2, DPP8, LARP4, IBTK, STAG1,
ARID2, QSER1, PEX5L, RP11-277I20.3, USP15, MANEA, PBRM1, KAT2B, GDAP2, ARFGEF1, CCDC50, PPP2R3A, SCYL2, AFF4, SPATA3, FOXN2, KDSR, XPO4, VPS13A, TOP2B, SPART, ACE3P, DNAJC13, LRRIQ1, CD2AP,
CDKL3, TOPBP1, ZMYM2, FHIP2A, ERCC8, AC013410.1, PLD1, PDS5B, SUGT1P2, PHF20L1, TDRD7, SBNO1, OSBPL8, TBC1D19, SNX13, MLIP, SERF1A, CENPC, PHIP, BLTP1, ASCC3, RP11-497H16.5, POT1, IFNG, GPBP1,
EIF2AK2, SOS2, DCUN1D1, NCK1, ALOX12P1, FSCB, COPB2, ARMC2, STRBP, MED13, RICTOR, YES1, PARP4, CNST, ZNF184, SENP7, DZIP3, ZZZ3, SOCS5, ARHGAP6, SMCHD1, UBR1, DSC1, FOXR2, MAPK8,
ZBTB38, DOP1A, CEP120, PDS5A, RP5-828K20.1, SMARCAD1, DYNC2LI1, OR10AB1P, STAM2, U2SURP, MORC3, AC112198.1, RP11-261C10.8, RP11-635O16.1, USP47, WAPL, FBXO30, ERBIN, MAP9, IPO11, ASH1L, TTC21B, CTD-2057J6.2, CNOT7P2, CNOT6L,
RAC1P6, CCT6A3P, RFT1, OR1I1, KTN1, NOL8, AC009274.6, RP11-206P5.1, PGGT1B, NUP58, ZNF644, GTF2I, ENO1P3, MSH3, IGBP1P3, RPL23AP93, ELF1, PDZRN4, NAT8B, FCHO2, DSTNP4, CNOT1, ERCC6L2, RP11-611L7.2, SRFBP1,
PMS1, NOC2LP2, DSG2, NAA16, MRPL48P1, BCKDHB, SUPT20H, UTY, PIK3C2A, XRN1, IREB2, FBXO38, TNPO1P3, KIAA0753, MPDZ, TASOR, RNF141, DMXL1, ZBTB41, CUL5, HNRNPA1P68, COG6, RP11-96L14.7, PTBP3, RBM22P1,
PREPL, SNX4, XRN2, HAT1, CWF19L2, FRS2, SPTY2D1, IGBP1P5, DEFA10P, PRPF40A, FBXW10, RYK, ZBTB33, CTAGE4, MIA3, ZC3H11A, COL6A4P2, HEATR1, CGGBP1, FBXL3, CREB1, ZNF107, PPP3CA, IFT74, API5,
MFAP1, ENO1P2, OSTCP1, RPL23AP32, RP11-700P18.1, TCF12, ZFP3, PSME4, CDC42BPA, SLK, VPS13C, SLMAP, CLASP2, VN1R1, GAPDHP75, GTF2IP4, SAYSD1, RALGAPB, MOB1A, FYTTD1, TPP2, LRRC1, TAX1BP1, PIKFYVE, CEP70,
CLOCK, ANO6, SEPTIN7, MSANTD2, HELZ, TRAPPC11, GOLGA5, UTP20, MIER3, AHCTF1, VEZF1, HIPK3, AGBL2, TTC3, NCOA1, AKAP11, SLC6A3, RBM27, ZNF780B, MBNL2, PRMT9, RPL23AP34, HLTF, ROCK2, ELF2
